Organism: Mus musculus
Source: MSigDB 2026.2.Mm, GO biological process

Members (8):
Ppat Paics Adsl Adss1 Gart Atic Pfas Adss2

Gene set: GOBP__DE_NOVO_AMP_BIOSYNTHETIC_PROCESS
'de novo' AMP biosynthetic process
Exact source: GO:0044208
